cytosolic DNA-directed RNA polymerase complex
Escherichia coli K-12, Gene Ontology annotations

The eubacterial DNA-directed RNA polymerase is a multisubunit complex with a core composed of the essential subunits beta-prime, beta, and two copies of alpha and a fifth nonessential subunit called omega. An additional subunit, a sigma factor, is required for promoter recognition and specificity.

Identifier: GO:0000345
Parent terms: is a DNA-directed RNA polymerase complex; part of cytosol
Aspect: cellular component
Evidence codes: IBA biological aspect of ancestor; IPI physical interaction

Genes annotated directly (7):
- fliA (RNA polymerase sigma factor FliA): part of, IPI PMID:2644646
- rpoA (RNA polymerase subunit alpha): part of, IPI PMID:23389035; IPI PMID:2644646; IPI PMID:31131408
- rpoB (RNA polymerase subunit beta): part of, IPI PMID:23389035; IPI PMID:2644646; IPI PMID:31131408; IBA
- rpoC (RNA polymerase subunit beta'): part of, IPI PMID:23389035; IPI PMID:2644646; IPI PMID:31131408
- rpoD (RNA polymerase sigma factor RpoD): part of, IPI PMID:23389035
- rpoE (RNA polymerase sigma factor RpoE): part of, IPI PMID:31131408
- rpoZ (RNA polymerase subunit omega): part of, IPI PMID:23389035; IPI PMID:2644646; IPI PMID:31131408; IBA
